# protein targeting to ER (GO:0045047)

Organism: Caenorhabditis elegans
Source: WormEnrichr library GO Biological Process AutoRIF Predicted zscore
Set type: genes predicted for the term from their co-expression with genes already linked to it

Genes (200):
abts-3 ace-2 acy-2 acy-3 aex-3 apt-9 arcp-1 B0198.3 bam-2 bug-1 C26D10.6 C34F6.10 camt-1 cca-1 cccp-1 cdh-1 ceh-18 cest-26 cfi-1 cha-1 che-12 che-3 ckr-2 cla-1 clh-2
clip-1 cpna-5 daf-5 dep-1 dgk-1 dgk-3 dgk-5 DH11.5 dip-2 dlk-1 dmsr-1 dmsr-8 dop-2 dop-5 dyn-1 eat-6 egl-10 egl-19 egl-2 egl-4 egl-8 exc-5 exc-7 exp-2 F10E7.9
F21D12.3 F28C1.3 F28E10.1 F32B5.7 F54G2.1 F57C7.4 fmil-1 frm-3 frm-8 gap-1 gar-2 gbb-1 gbb-2 gcy-22 gcy-28 gfrl-1 glc-3 gpcp-1 gpr-158 H11E01.3 hda-4 hgap-2 ida-1 ilcr-1 inx-1
jac-1 jip-1 jnk-1 jph-1 K05F1.6 kcc-2 kcnl-1 kcnl-3 kin-1 kin-29 klp-4 lad-2 lev-10 lfi-1 lgc-39 lgc-56 lim-9 lin-14 lin-2 lin-59 lst-6 madd-4 magi-1 marc-5 max-1
mca-3 mec-1 mfsd-6 mgl-2 mig-38 mig-39 mpz-1 mrp-1 nca-2 ncr-1 nep-11 nep-21 nkb-1 nlr-1 npr-28 nrx-1 olrn-1 par-1 pde-1 pde-4 pde-6 pdfr-1 pef-1 pitp-1 pkc-1
plc-1 pld-1 plx-2 ptl-1 ptp-1 ptp-3 qui-1 R07E4.1 R13H7.2 rbc-1 rbf-1 rgs-6 rhgf-1 rig-6 rpm-1 rpy-1 scd-2 shk-1 shl-1 sipa-1 slo-1 slo-2 sma-9 syd-1 syg-1
T04C9.1 T12A7.2 T13H5.1 T19D12.6 T23F2.2 T28D6.4 T28D6.5 tag-180 tax-6 tent-5 tmc-1 tom-1 tpa-1 trk-1 tub-2 twk-2 tyra-3 unc-10 unc-103 unc-104 unc-116 unc-13 unc-14 unc-16 unc-18
unc-2 unc-26 unc-32 unc-36 unc-41 unc-43 unc-44 unc-49 unc-53 unc-58 unc-70 unc-73 unc-77 unc-79 unc-80 unc-82 unc-9 vab-10 wdfy-3 wdr-62 Y106G6G.2 Y64G10A.7 Y73F8A.5 zfh-2 zoo-1
